Organism: Saccharomyces cerevisiae S288C
Source: Gene Ontology annotations
Aspect: biological process
Evidence codes: IEA electronic annotation; IGI genetic interaction; IMP mutant phenotype

Genes annotated directly (6):
- SKM1 (putative serine/threonine protein kinase SKM1): involved in, IMP PMID:19793923; IEA
- PDR11 (ATP-binding cassette multidrug transporter PDR11): involved in, IGI with AUS1 PMID:12077145; IMP PMID:12077145; IGI with AUS1 PMID:21110944; IEA
- AUS1: involved in, IGI with PDR11 PMID:12077145; IMP PMID:12077145; IGI with PDR11 PMID:21110944; IMP PMID:21521689; 1 more
- CLA4 (serine/threonine protein kinase CLA4): involved in, IMP PMID:19793923; IEA
- STE20 (mitogen-activated protein kinase kinase kinase kinase STE20): involved in, IMP PMID:19793923
- ARV1: involved in, IGI with UPC2 PMID:11063737; IMP PMID:11063737

GO term: sterol import
The directed movement of a sterol into a cell or organelle. Sterols are steroids with one or more hydroxyl groups and a hydrocarbon side-chain in the molecule.
Identifier: GO:0035376
Synonyms: sterol influx; sterol uptake
Parent terms: is a sterol transport
